Organism: Mus musculus
Source: UniBind robust binding sites (part 3 of 8)
Method: ChIP-seq peaks with a well-placed motif match, within 1000 bases of a transcription start site; from most of the collection's experiments

Genes with a site, most supported first, continued:
Hpse, Abraxas1, Gm43514, Nudt9, Gm43545, Pcgf3, Chfr, Pole, Pxmp2, Srrd, Hps4, Tmem119, 4930519G04Rik, Rnf10, Gcn1, Plbd2, Ddx54, Rita1, Acad12, Setd1b, Gm43474, Rabgef1, Wbscr25, Vps37d, Mlxipl,
Hip1, ENSMUSG00000092402, Fbxo24, ENSMUSG00000029720, Cnpy4, Taf6, Lamtor4, Micall2, Amz1, Sdk1, Slc29a4, Tnrc18, Kdelr2, Gm20635, Rac1, St7, Snd1, Cep41, Copg2, ENSMUSG00000085321, Chchd3, D630045J12Rik, Braf, Cul1, ENSMUSG00000052241,
Tmem176a, Tmem176b, Gm32479, Gars1, Hpgds, Mad2l1, Igkv2-137, Igkv11-125, Eif2ak3, Polr1a, Ptcd3, St3gal5, Atoh8, Gm45051, Tmem150a, Vamp8, Tgoln1, ENSMUSG00000107561, ENSMUSG00000097730, Gm15612, Tmem43, Chchd4, ENSMUSG00000108574, Suclg2, Crbn,
Thumpd3, Gm43868, Irak2, Mkrn2, H1f8, Tmem121b, Apobec1, Pex5, P3h3, Lpar5, Chd4, Mir7045, Nop2, Itfg2, Smim10l1, Apold1, Fgfr1op2, Ints13, Mrps35, Ergic2, 4732416N19Rik, Ipo8, 2610017A05Rik, Sinhcaf, Bicd1,
Mboat7, Hspbp1, Zfp580, Zfp787, Gm45841, Gm36371, Kptn, Zc3h4, Calm3, Mypop, Irf2bp1, Qpctl, Snrpd2, Eml2, Rabac1, Fbl, ENSMUSG00000109015, Pak4, Dpf1, Capns1, Rpl13a, ENSMUSG00000110357, Cyth2, Gm45444, Nomo1,
Zdhhc13, Herc2, Gm34121, Gm45081, Gm44734, Gm45206, Sec11a, Mex3b, Pcf11, Nars2, C230038L03Rik, Uvrag, Ppme1, C2cd3, Nup98, Rrp8, Ilk, Wee1, Sbf2, Zbed5-ps, Usp47, Far1, Arl6ip1, Mettl9, ENSMUSG00000053358,
Spns1, Atxn2l, Ino80e, Hirip3, Cdipt, Cdiptos, Prrt2, Spn, Mylpf, Sephs2, Gm44729, Fbrs, Rnf40, Cfap119, Fbxl19, Zfp668, Gm21974, Vkorc1, Tial1, Gm32816, Rassf7, Slc25a22, Polr2l, Ap2a2, Trappc5,
Gm45231, Map2k7, Gm49320, Ccl25, Elavl1, Arhgef7, Champ1, Vps36, Nsd3, Leprotl1, Saraf, Fgf20, Mir7666, Lrp2bp, Ankrd37, Rwdd4a, Trappc11, Cdkn2aip, E030037K01Rik, Spcs3, Pbx4, ENSMUSG00000079033, Ifi30, ENSMUSG00000110575, Mast3,
Bst2, Fcho1, Gipc1, Rfx1, C330011M18Rik, Cacna1a, Gadd45gip1, Get3, Brd7, Rbl2, Amfr, Mt3, Mt1, Nlrc5, ENSMUSG00000097194, Pllp, Dok4, Tk2, Cklf, ENSMUSG00000110630, Dync1li2, Rrad, Gm5914, Agrp, Nutf2,
ENSMUSG00000110586, Slc7a6, Ap1g1, Il34, ENSMUSG00000085068, Rfwd3, Mon1b, Hsbp1, A330074K22Rik, Acsf3, Gm39271, Spg7, 2310022B05Rik, Trim67, Sprtn, Exoc8, Gm26397, Mtmr2, Sesn3, Fdx2, Gm49373, Cdkn2d, Qtrt1, Gm16853, Barx2,
Tirap, Msantd2, Tbcel, Hinfp, Hmbs, Ift46, Pafah1b2, Sik3, Gm5617, Nptn, ENSMUSG00000094201, Hacd3, Rbpms2, Bnip2, ENSMUSG00000111348, Gm37307, Gm39384, Dop1a, Snhg5, Gm29395, Faim, Pik3cb, Nck1, Ppm1m, Dock3,
ENSMUSG00000092963, Scap, Clasp2, Dync1li1, Golga4, Ss18l2, Pqbp1, Timm17b, Xk, Wdr44, Htatsf1, Vma21, Ikbkg, Fam90a1b, Apoo, ENSMUSG00000102207, Gpm6b, G530011O06Rik, Lypla1, Gm37988, Rrs1, Tram2, Gm28287, Ogfrl1, Phf3,
Ptp4a1, ENSMUSG00000101223, Arhgef4, Hs6st1, Neurl3, Unc50, Coa5, Gm43213, 4930594C11Rik, ENSMUSG00000102650, Tsga10, Gm26805, ENSMUSG00000102985, Tex30, Stk17b, Satb2, Maip1, Tyw5, Bzw1, Gm20257, Fam117b, Mreg, Zfand2b, Mrpl44, Sp140,
Gm19582, Hjurp, Thap4, Atg4b, Gin1, Ppip5k2, Kdsr, Clasp1, Gm27184, Tmem185b, ENSMUSG00000086706, Slc45a3, Rbbp5, 6030442K20Rik, ENSMUSG00000101102, Ppp1r15b, Gm26616, Klhl12, Gm37935, Rabif, Syt2, Ube2t, Timm17a, Arpc5, Dhx9,
Rc3h1, Mpzl1, ENSMUSG00000053925, Gm26620, Dusp12, Dedd, Tagln2, Dusp23, Sdccag8, Cep170, Adss2, Hnrnpu, Psen2, Sde2, Rrp15, ENSMUSG00000097784, ENSMUSG00000097845, Atf3, Ints7, Dtl, Irf6, G0s2, Cr1l, Mthfd1l, Cnksr3,
Phactr2, Gm33056, Map7, E030030I06Rik, Tspyl1, Slc60a2b, ENSMUSG00000097890, Slc16a10, Gm47473, Gopc, Gm47580, Sh3rf3, ENSMUSG00000055958, Anapc16, Ascc1, A930033H14Rik, Mif, Smarcb1, Mcm3ap, Ybey, Adarb1, Pttg1ip, Krtap10-20, C2cd4c, Gm48495,
Abca7, Midn, Cirbp, Fam174c, Dazap1, Pcsk4, Reep6, Map2k2, ENSMUSG00000090230, Hmg20b, Tle2, Gm15917, ENSMUSG00000112110, Nopchap1, 1500009L16Rik, Ckap4, Tcp11l2, Cry1, 1810014B01Rik, Gnptab, Fgd6, Vezt, Gm49628, Cep83, Cep83os,
Plxnc1, Tbc1d15, Cnot2, Slc35e3, Llph, Mettl1, Eef1akmt3, Shmt2, Stat2, Ankrd52, ENSMUSG00000088393, Smarcc2, Mir8105, Ormdl2, Sarnp, Cd63, Selenom, Morc2a, Tug1, Ewsr1, Mrps24, ENSMUSG00000086839, Purb, Zpbp, Ppp3r1,
Gm12037, Rel, ENSMUSG00000032985, Prorsd1, ENSMUSG00000085165, Mtif2, Psme4, Asb3, Rhbdf1, Mat2b, Ccnjl, Rnf145, Rack1, Mgat4b, Maml1, Vdac1, H2bc27, Arf1, Pemt, Srebf1, ENSMUSG00000098349, Alkbh5, Flii, Shmt1, Tnfrsf13b,
Map2k4, ENSMUSG00000055134, Slc25a35, 9130213A22Rik, Tmem256, Neurl4, Gabarap, Acadvl, Pfn1, Rabep1, Med31, 4930563E22Rik, Ncbp3, Tax1bp3, Emc6, ENSMUSG00000085088, Rflnb, Trp53i13, Supt6, Sdf2, Spag5, Ift20, Tnfaip1, Rhot1, Cct6b,
Zfp830, Heatr6, Appbp2, Appbp2os, Dhx40, Ypel2, ENSMUSG00000096205, Dynll2, Mrps23, Coil, Xylt2, Gm11542, Kat7, Gm11520, Ngfr, Lasp1, P3h4, Psme3, G6pc3, Hrob, Gosr2, C130046K22Rik, Nsf, Cep95, Kpna2,
Pitpnc1, Gna13, Gm11696, Wipi1, Abca5, Nt5c, Tsen54, Smim5, Itgb4, Exoc7, Cant1, Mir1932, A930037H05Rik, Faap100, Mcrip1, Arhgdia, Kif3c, Atad2b, Hs1bp3, Rock2, Hpcal1, ENSMUSG00000069755, 3110053B16Rik, Grhl1, Kidins220,
ENSMUSG00000113774, Rnf144a, Mir6538, Prkar2b, Snx13, ENSMUSG00000113792, Ahr, Gm48236, ENSMUSG00000114141, Ifrd1, Gm7008, Mir1938, Dock4, Zfp277, G2e3, Pnn, Klhl28, Togaram1, Mgat2, Rpl36al, Klhdc2, Ppp2r5e, Wdr89, Mthfd1, Gm47525,
AI463170, Max, S2bpcox16, Synj2bp, Gm17191, ENSMUSG00000091947, Map3k9, ENSMUSG00000113303, Sipa1l1, Dpf3, Acyp1, 1700064M15Rik, Papola, Ccnk, Setd3, Slc25a29, Wars1, Wdr25, Tecpr2, Cinp, Mark3, 2810029C07Rik, Trmt61a, Atp5mj, Cep170b,
Cdca4, Esyt2, Larp4b, Gm30239, H2bc22, H2ac22, ENSMUSG00000106281, H3c8, H1f1, Carmil1, Fam50b, Riok1, Cage1, Prr7, Caml, Klhl3, Fbp1, ENSMUSG00000102282, Prxl2c, Gm28557, Zfp759, Zfp748, 9430065F17Rik, Zfp738, Exoc3,
Erap1, ENSMUSG00000077337, Rfesd, Arsk, Skic3, ENSMUSG00000089827, Atg10, Zcchc9, Tent2, Ap3b1, Gm9776, F2rl1, Hexb, Fcho2, Ptcd2, Mrps27, Mccc2, Gtf2h2, Rad17, ENSMUSG00000052293, ENSMUSG00000078941, ENSMUSG00000085204, Il6st, Pelo, Top2b,
Nid2, ENSMUSG00000114937, Camk2g, Gm30108, Slmap, Tasor, Ccdc66, Sfmbt1, Sema3g, ENSMUSG00000089241, Gm25498, Ccser2, Gm49124, ENSMUSG00000115410, Gch1, Wdhd1, Socs4, Gm49150, Fbxo34, Tep1, Gm26782, Hnrnpc, ENSMUSG00000096030, Haus4, ENSMUSG00000101797,
Mtmr9, Ccdc25, Ppp2r2a, Kctd9, Cdca2, Lcp1, ENSMUSG00000089733, Pou4f1, Dnajc3, Ipo5, Prkaa1, Ptger4, Nadk2, Prlr, Dnajc21, Dap, Mtdh, Cox6c, Gm34150, Gm35167, Eif3e, Med30, Mtbp, Mrpl13, Fbxo32,
Pvt1, ENSMUSG00000098998, ENSMUSG00000093387, Ago2, Slc45a4, 4933427E11Rik, Jrk, Zfp41, Zfp623, Eppk1, Gpaa1, Mroh1, Csf2rb, Sstr3, Lgals1, Micall1, Csnk1e, ENSMUSG00000116125, Aco2, Phf5a, Mei1, Cyb5r3, Ppara, Sbf1, Sco2,
Asb8, Tuba1a, Gm49450, Tmbim6, Atf1, Slc4a8, Acvr1b, Tamalin, A330009N23Rik, Pcbp2, Mir688, Glis2, Cdip1, Tvp23a, Clec16a, ENSMUSG00000087384, Litaf, Snx29, Marf1, Nde1, Abcc1, Mzt2, Yars2, Ppm1f, Gm49595,
Hic2, Gm49573, AA914427, Iglc2, Iglj2, Parl, Ap2m1, 2510009E07Rik, Dgkg, St6gal1, Gm49645, ENSMUSG00000116946, Senp5, Lrch3, Fam162a, Mix23, B4galt4, Spice1, Cip2a, Dzip3, Trmt10c, Tomm70a, Nsun3, Samsn1, Btg3,
Smim11, Ets2, Gm6599, Dynlt1b, Mpc1, Sft2d1, 4930506C21Rik, Gm49987, Dll1, Fam120b, Zfp943, Zfp942, Tnfrsf12a, Pkmyt1, Rnps1, D330041H03Rik, Eci1, Ndufb10, Telo2, Mrpl28, Axin1, Cuta, Zfp523, ENSMUSG00000117171, Gm49864,
Ppil1, Gm50068, Mtch1, Gm26885, Hsf2bp, Rrp1b, Zfp870, Zfp81, Tap1, Psmb9, Pbx2, Ehmt2, Clic1, H2-T24, Mrps18a, Polh, Xpo5, Zfp318, Srf, Ptk7, Pex39, Nfya, Tbc1d5, Micos13, Rfx2,
Clpp, Crb3, Rab12, Ndc80, Mettl4-ps1, Crim1, ENSMUSG00000117648, Gm37555, Gm49985, Atl2, Dhx57, Morn2, Thumpd2, Ppm1b, 1110020A21Rik, Ppp1r21, Bambi, Mpp7, Taf4b, Mocos, Tpgs2, AW554918, Pik3c3, Slc25a46, ENSMUSG00000092124,
Hspa9, ENSMUSG00000088059, Mir1949, Sting1, Rell2, Yipf5, Lars1, ENSMUSG00000086600, Csnk1a1, Wdr7, Sec11c, Cep192, 4930549G23Rik, Mbd1, Lipg, Dym, Zbtb7c, Smad2, Slc66a2, Ctdp1, Zfp407, Tesmin, Chka, ENSMUSG00000082848, ENSMUSG00000024869,
Gm16312, Nudt8, 4833408A19Rik, Tbc1d10c, Ppp1ca, Ccs, Ccdc87, Slc29a2, Drap1, Sac3d1, ENSMUSG00000079467, Vegfb, Cox8a, Gm25855, ENSMUSG00000108414, Eef1g, Fth1, ENSMUSG00000064032, Syt7, A430093F15Rik, Cep78, C130060C02Rik, Zfand5, Smarca2, Glis3,
Cdc37l1, Rcl1, Ranbp6, Rnls, Tnks2, Tbc1d12, Aldh18a1, Gm16027, Arhgap19, Zdhhc16, Exosc1, Bloc1s2, Pdzd7, Sfxn3, Oga, Borcs7, ENSMUSG00000092966, Itprip, Rab11fip2, ENSMUSG00000091378, Grk5, Rpp38, Prpf18, Phyh, Rbm17,
Arl5b, Nsun6, Man1b1, Bmyc, Inpp5e, Egfl7, Gm23969, Slc2a6, Brd3os, Mrps2, Dync2i2, Endog, Dolpp1, Slc25a25, Pbx3, Gapvd1, Mrrf, Rbm18, Nek6, Arpc5l, ENSMUSG00000098320, Arl5a, A430018G15Rik, Gm13546, Ccdc148,
ENSMUSG00000086603, Tank, Dpp4, Cers6, Cfap210, Gorasp2, Gm26558, ENSMUSG00000087176, Lnpk, ENSMUSG00000087205, Plekha3, Itga4, P2rx3, Kbtbd4, Ndufs3, Ptpmt1, ENSMUSG00000091037, Celf1, Acp2, ENSMUSG00000086206, Pex16, Emc7, Knl1, Rad51, Vps18,
Chp1, Exd1, Mga, Vps39, Haus2, Lrrc57, Cdan1, Ccndbp1, Ppip5k1, Cep152, Gabpb1, Anapc1, Snrpb, Dnaaf9, Jag1, Macrod2, Gins1, Pdrg1, Efcab8, Snta1, Pxmp4, Trpc4ap, Ndrg3, Dsn1, Samhd1,
Rpn2, Mroh8, Src, Gm11454, Gm25569, Zfp663, Stau1, Ptpn1, ENSMUSG00000087648, Rae1, Pmepa1, Pmepa1os, Slc17a9, Uckl1, Samd10, Hey1, Ndufb5, Mrpl47, Ankrd50, Ndufc1, 5031434O11Rik, Gm30074, Ufm1, Mbnl1, Mfsd1,
Kpna4, Arhgef11, ENSMUSG00000093230, Mef2d, Mtx1, Trim46, Adam15, S100a10, Snx27, Cdc42se1, Mllt11, H2ac18, Gm20634, ENSMUSG00000105610, Pex11b, Gm42957, Ankrd35, Bcl9, Prkab2, Tspan2, Tspan2os, Gm10964, Rsbn1, ENSMUSG00000104835, Amigo1,
Elapor1, Prpf38b, Vav3, Ptbp2, Rwdd3, Ank2, Rpl34, Gm42997, Gm43522, Papss1, Tspan5, Rap1gds1, Selenof, Hs2st1, Mcoln3, St6galnac3, Erich3, Bpnt2, Ubxn2b, Asph, ENSMUSG00000092724, Ints8, Ankrd6, Pm20d2, Akirin2,
ENSMUSG00000095871, Bag1, Chmp5, Clta, ENSMUSG00000102880, Tomm5, ENSMUSG00000093185, Abca1, Elp1, Abitram, Tmem245, ENSMUSG00000085654, Gng10, Hsdl2, Snx30, Megf9, Plin2, Dennd4c, Gm12607, Cdkn2a, Plaa, Atg4c, Pgm1, Raver2, Jak1,
E130102H24Rik, Mier1, Tmem59, Tceanc2, Podn, Lrrc41, Uqcrh, Rad54l, Eif2b3, ENSMUSG00000095676, Slc6a9, Nfyc, Exo5, Macf1, Ago4, Psmb2, Dlgap3, Iqcc, Tmem39b, Zcchc17, Snrnp40, Zdhhc18, Pigv, Rps6ka1, Maco1,
Srrm1, Srsf10, Pnrc2, Hmgcl, Padi3, Gm13032, Zbtb17, Casp9, Fhad1, Gm13091, Errfi1, 1700045H11Rik, A430005L14Rik, Lrrc47, Atad3aos, Gatad1, Cyp51, Rsbn1l, A630072M18Rik, Galnt11, ENSMUSG00000054116, Agbl5, Prr14l, Depdc5, Uvssa,
Nelfa, Sorcs2, Man2b2, Slc2a9, Gm43176, Ccdc149, Anapc4, Gm45495, Gm43775, Ociad1, Usp46, Hopx, ENSMUSG00000087541, Cenpc1, Cox18, Gm9958, Thap6, Rchy1, Nup54, Hnrnpd, Aff1, Hsd17b11, Zfp644, Gm28039, 4930428O21Rik,
Idua, Fgfrl1, A430073D23Rik, Pus1, Ssh1, Mmab, Mvk, Ankrd13a, 4930515G01Rik, Gm57857, Pop5, Rfc5, ENSMUSG00000086075, Slc8b1, Ptpn11, Vps29, Rad9b, Arpc3, Anapc7, Atp2a2, Psmd9, Gm42651, Gm43797, Ccdc62, Gm43661,
Scarb1, Ubc, Gm10382, Slc15a4, Ran, Nupr2, Tmem248, Gm6598, Eif4h, Abhd11, Stx1a, Pom121, Por, Vgf, Agfg2, 6330403L08Rik, Eif3b, Zfp12, Ccz1, Baiap2l1, Dmrt1i, Smurf1, Arpc1b, Zkscan14, Katnal1,
ENSMUSG00000097321, Sdhaf3, Gm26774, ENSMUSG00000098567, ENSMUSG00000098874, Fam3c, ENSMUSG00000043340, Gm42547, Gm26021, Zc3hav1, Hipk2, Dennd2a, Zyx, Zfp786, Zfp212, Hotairm1, Hoxa1, ENSMUSG00000098537, Lancl2, Abcg2, Gng12, ENSMUSG00000053442, Igkv14-111, ENSMUSG00000076530, Igkv19-93,
Igkv1-88, Igkv12-44, Igkv6-32, Immt, Gm44771, Mat2a, Particl, Capg, Hk2, Pcgf1, Ino80b, Sfxn5, Tia1, Eefsec, Mgll, Slc6a6, Rad18, Mtmr14, Marchf8, Gm44957, Zfp422, Lrtm2, Bcl2l13, Gm44260, Tuba8,
Cops7a, Ing4, Gm44597, Ndufa9, Tulp3, Gm26770, Lrp6, Arhgdib, Gm44086, ENSMUSG00000085355, Dennd5b, Tmem238, Ssc5d, Ccdc106, Gm15510, Zbtb45, Strn4, Ppp5c, Dmwd, Mir330, Fosb, Apoe, Zfp94, B9d2, Pld3,
Arhgap33, Gm10640, AW146154, Gm20449, Akt1s1, Tbc1d17, Rps11, Bax, ENSMUSG00000109602, Sergef, Ube3a, Nsmce3, Gm45213, Selenos, Lrrk1, Gm44967, 2900076A07Rik, Abhd17c, Crebzf, Myo7a, Lrrc32, Gdpd5, Arrb1, ENSMUSG00000109002, ENSMUSG00000110301,
Clpb, Fhip1b, Gm45885, Smpd1, Arfip2, ENSMUSG00000089847, Gm45799, Zfp143, ENSMUSG00000073867, Bmal1, Pde3b, 4933406I18Rik, Plekha7, Bola2, Slx1b, Kctd13, Sez6l2, Asphd1, Zfp768, Lhpp, Eef1akmt2, Zfp511, Cdhr5, Rplp2, Cracr2b,
Mob2, Krtap5-5, Gm47762, Timm44, Gm7461, Gm6410, Fbxo25, Gm21769, Mrps31, Gm45453, Ikbkb, Gm45745, Hgsnat, Rnf170, Hook3, Gm45692, Ppp2cb, Fbxo8, Cep44, Mfap3l, ENSMUSG00000109930, Tma16, Ints10, Zfp868, Lpar2,
Uba52, Lsm4, Rab3a, Pik3r2, ENSMUSG00000100691, ENSMUSG00000020887, Calr3, 1700030K09Rik, Samd1, Dcaf15, Gm26887, Gm37352, Mir27a, Mir24-2, Mir23a, Gm26532, Mir3074-2, Mri1, Rad23a, Hook2, Gpt2, Bbs2, Csnk2a2, Elmo3, Fhod1,
Slc9a5, Sntb2, Pdf, Dhodh, St3gal2, Gm53030, Exosc6, ENSMUSG00000084808, Gabarapl2, Atmin, Hsd17b2, Mbtps1, Usp10, ENSMUSG00000104484, Chmp1a, Spata33, ENSMUSG00000088632, Cog2, Tsnax, Taf1d, Cep295, Eif3g, Dnmt1, Icam5, Mir1900,
Gm47079, Raver1, ENSMUSG00000086016, ENSMUSG00000111497, Ilf3, Ldlr, Rgl3, Gm16845, Matcap2, ENSMUSG00000099025, Ei24, Robo3, Zfp202, Gramd1b, Sc5d, Arhgef12, Gm48853, H2ax, ENSMUSG00000105072, Pcsk7, Rnf214, Rdx, Fbxo22, Parp6, Myo9a,
Senp8, Fem1b, Map2k5, Smad3, Pdcd7, Vps13c, Gm28731, Adam10, Rab27a, Fbxo9, Cilk1, Eef1a1, Senp6, Sh3bgrl2, Tent5a, Snx14, Tbc1d2b, Topbp1, Cdv3, Uba5, Acad11, Dnajc13, Gm37563, Nudt16, Rad54l2,
Nprl2, Cyb561d2, ENSMUSG00000102324, Cdhr4, Ip6k1, 4930535L15Rik, Gpx1, Klhdc8b, Ccdc71, Arih2, Slc26a6, Smarcc1, 4930520O04Rik, Osbpl10, Dlec1, Xylb, Tmem158, Pim2, Akap17b, Nkrf, Stag2, ENSMUSG00000086173, Fam3a, Cited1, Gm14858,
Zdhhc15, Pgk1, P2ry10, Nap1l3, Tceal9, Tsc22d3, Cdkl5, Gm15239, Mybl1, Terf1, Rpl7, Eloc, D030040B21Rik, Smim39, Plekhb2, Kansl3, Cox5b, Gm18828, Wdr75, Hibch, Asnsd1, Gm28551, Asdurf, Pgap1, Kctd18,
Nop58, Map2, Acadl, Ikzf2, ENSMUSG00000093843, Tmbim1, Ttll4, Chpf, Tmem198, 4933407L21Rik, Gpr55, Psmd1, Eif4e2, Gm38365, Ube2f, Ndufa10, Stk25, Tfcp2l1, Epb41l5, Ddx18, Nuak2, Cyb5r1, Adipor1, Gm37293, Gm37423,
Aspm, Glrx2, Gm28512, Mettl13, Vamp4, Sell, Fam78b, Gm16701, Nos1ap, Ppox, Slamf1, Apcs, Cox20, ENSMUSG00000086350, Gm31728, Stum, Hlx, Angel2, Vash2, Plxna2, Gm16897, Syne1, Katna1, Gm24726, Fbxo30,
ENSMUSG00000097007, Ltv1, ENSMUSG00000019865, Vta1, Heca, Reps1, Nhsl1, Pex7, ENSMUSG00000111227, Gm33728, Rps12, Gm23130, Hdac2, Gm16364, Rpf2, Cdk19, ENSMUSG00000038491, Hace1, Sgpl1, Tspan15, Vps26a, Dna2, Reep3, Cisd1, Snrpd3,
Gucd1, Ddt, Zfp280b, Gm16240, Dip2a, Pcnt, Krtap10-25, Pwp2, ENSMUSG00000112641, Gm25794, Gpx4, Stk11, Gm15122, Gm15124, Gm15123, Sppl2b, Pias4, Pip5k1c, Mir1191b, Tle6, BC025920, Appl2, Ric8b, Pwp1, Snrpf,
4933408J17Rik, Nudt4, ENSMUSG00000112289, Gm48427, Gm33782, Dusp6, Zdhhc17, Zfc3h1, Gm31593, Frs2, Saxo6, Gm4065, Cand1, ENSMUSG00000111926, Gm47862, Dctn2, Dgka, Gdf11, Pisd-ps1, Eif4enif1, Mtfp1, Thoc5, Pgam2, Ykt6, Nudcd3,
A730071L15Rik, Gm24000, ENSMUSG00000092626, Commd1, Fam161a, Ahsa2, 1700030C12Rik, Gm47279, ENSMUSG00000085167, Erlec1, Il9r, Ttc1, Lsm11, Gm25296, Rnf130, Col23a1, N4bp3, D930048N14Rik, Sowaha, ENSMUSG00000054450, Fnip1, Rapgef6, Slc36a1, Sap30l, 2010001A14Rik,
Zfp672, ENSMUSG00000087347, 2310033P09Rik, ENSMUSG00000072898, Sack1g, Lrrc75a, Mmgt2, Hs3st3b1, Adprm, Sco1, Pik3r5, Senp3, Tnfsf13os, Plscr3, Slc16a13, Zzef1, Cyb5d2, Ctns, Shpk, Cluh, Tsr1, Rilp, Mir3971, Rph3al, Nufip2,
Sez6, ENSMUSG00000084969, Hnf1b, Tada2a, Ppm1d, Bcas3, ENSMUSG00000098641, ENSMUSG00000104896, ENSMUSG00000098925, ENSMUSG00000105115, Mir142b, Mir142, ENSMUSG00000108634, Cox11, Stxbp4, Slc35b1, Gm29477, Gm11537, Gm11532, Fbxl20, Med1, Mien1, Wipf2, Krtap4-2, Krtap4-7,
Krtap4-26, Klhl11, Nbr1, Hexim2, Arhgap27, Tanc2, Tcam1, Cdc42ep4, 1700092K14Rik, Fads6, Mif4gd, Snhg20, ENSMUSG00000088529, Mir6516, C1qtnf1, ENSMUSG00000086306, Oxld1, Ccdc137, ENSMUSG00000102881, Alyref, Anapc11, Metrnl, Trib2, ENSMUSG00000097580, Gm22748,
ENSMUSG00000113669, Bcap29, Dact1, Dhrs7, Trmt5, Slc38a6, Prkch, Sgpp1, Hspa2, Atp6v1d, Eif2s1, Pcnx1, Gm48242, Gm3791, Numb, Riox1, Gm26571, ENSMUSG00000113776, Ylpm1, Dlst, Zc2hc1c, ENSMUSG00000113940, Jdp2, Batf, Tgfb3,
Gm48008, Sptlc2, Gm47196, Dglucy, Btbd7, Cyp46a1, Degs2, ENSMUSG00000112971, Gm34220, Gm26912, Cdca7l, Klf6, Pitrm1, Gm48890, Zmynd11, Ggps1, Arid4b, Mplkip, Sugct, Cdk13, Stard3nl, Gm42683, H4c11, H3c11, H2bc12,
H2ac12, H2ac10, ENSMUSG00000105109, H4c3, Aldh5a1, ENSMUSG00000086448, ENSMUSG00000113170, Eef1e1, Elovl2, Gfod1, Mcur1, Gm33195, 5033430I15Rik, Ptpdc1, Bicd2, Cenpp, Nol8, 4833439L19Rik, Unc5a, Mir6944, Ddx46, ENSMUSG00000098328, Gm48812, Zfp708, Ice1,
Mrpl36, Mctp1, Msh3, Dhfr, Mtx3, Jmy, Gm48133, Gm5086, Erbin, Plpp1, Arl15, Mrps30, ENSMUSG00000097411, Gm21181, Slc4a7, Gm47794, Saysd1, Kcnk5, Usp54, ENSMUSG00000099966, Synpo2l, Ppif, Gm49616, Selenok, Dnah1,
Gm49217, Ercc6, Gm17110, Psmc6, Gm49134, Osgep, Apex1, Trav15-1-dv6-1, Psme1, Nup58, ENSMUSG00000115627, ENSMUSG00000084465, Blk, Trim35, 1700001G11Rik, ENSMUSG00000114621, Xpo7, Serp2, Epsti1, Akap11, Kbtbd6, Sugt1, Pibf1, Dis3, Klf12,
Tbc1d4, Scel, Ndfip2, Gm31072, 1700100I10Rik, Gpr180, Gpr183, Fbxo4, Ttc33, ENSMUSG00000087532, Cplane1, Spef2, Tars1, Golph3, 1810049J17Rik, Myo10, Otulin, Ropn1l, Gm49208, Vps13b, Spag1, Gm49282, Ubr5, Fzd6, ENSMUSG00000097875,
Ext1, Zhx1, Gm29394, Washc5, Nsmce2, Efr3a, Sla, Gpr20, Eef1d, Tigd5, Cyc1, Hsf1, Bop1, Gpt, C030006K11Rik, Rpl8, Myh9, Tst, Mpst, Sh3bp1, H1f0, Gm49544, Tmem184b, Tab1, Ep300,
ENSMUSG00000080527, Phf21b, Cerk, 1810021B22Rik, Mapk11, Ppp6r2, Vdr, Csrnp2, Nmral1, Mgrn1, Dexi, Tnp2, Igll1, Ypel1, Thap7, Gm49785, Klhl22, Slc25a1, Prodh, Zdhhc8, Septin5, B3gnt5, Mir1224, Psmd2, Map3k13,
Senp2, Rtp4, Lpp, Il1rap, 4632428C04Rik, Hes1, Pcyt1a, Heg1, Hacd2, ENSMUSG00000116840, Lrrc58, Gpr156, Cd80, Timmdc1, Arhgap31, Gm25986, Gbe1, App, Ltn1, Bach1, Synj1, Paxbp1, 4931406G06Rik, Ifngr2, Tmem50b,
Donson, Gm10785, Gm48978, Psmg1, Lca5l, Mx1, Gm41517, Tmem242, C030013G03Rik, Afdn, Kremen2, ENSMUSG00000117488, Uqcc4, Wdr90, Gm50295, Itpr3, Uqcc2, Ilrun, Cmtr1, Brd4, Gm26549, Cyp4f13, Cyp4f41-ps, Zfp472, Zfp952,
Rps18, Vps52, H2-K1, H2-DMb2, Neu1, H2-Q6, Ddr1, ENSMUSG00000092317, Clic5, Supt3, F630040K05Rik, Mad2l1bp, Ptcra, Frs3, Gm21981, Oard1, Ubxn6, Kdm4b, Lonp1, Dus3l, Trip10, Ppp4r1, ENSMUSG00000097282, Smchd1, Cebpz,
Ndufaf7, Arhgef33, Gm10190, Cdkl4, Pkdcc, ENSMUSG00000096415, Prepl, Camkmt, Fbxo11, Zfp438, Wac, ENSMUSG00000117505, Usp14, Rbbp8, Gm50069, Npc1, Osbpl1a, Ss18, Iws1, Epb41l4aos, Gm23639, Epb41l4a, Gm10548, Srp19, Snhg4,
Nrg2, Rbm27, Gm4013, Ap3s1, Atg12, Srfbp1, Gramd2b, Arsi, Hmgxb3, Fbxo38, Spink10, Rbfa, Zfp236, Gm10524, Gm52988, Ptgr3, Cndp2, Ppp6r3, 1810055G02Rik, Gm36608, Ndufv1, Aip, Rbm4b, Brms1, Cd248,
Sf3b2, Gm50203, Znrd2, Gm50387, ENSMUSG00000098974, Atg2a, Rps6ka4, Gpr137, Bad, Plaat3, Hnrnpul2, Eml3, Rom1, Asrgl1, ENSMUSG00000024658, Zp1, Oosp1, Gcnt1, Dmrt3, Cd274, Ermp1, Brd10, Gm50373, Minpp1, Gm54639,
Pten, Kif11, Myof, Cep55, Slc25a28, BC037704, Btrc, ENSMUSG00000114673, Ldb1, Slc68a1, Fam171a1, Gata3, Il2ra, St8sia6, Cacnb2, Spag6, Enkur, Thnsl1, Tprn, Rabl6, Tmem141, Lcn6, Nacc2, Snapc4, ENSMUSG00000039798,
Kyat1, BC005624, Plpp7, Uck1, Swi5, ENSMUSG00000085397, Zbtb43, Fbxw2, Psmd5, Traf1, Stom, Gm43760, Ttll11, Rabgap1, Ppp6c, Acvr2a, Rif1, Ifih1, Gca, Ssb, Ubr3, Cwc22, ENSMUSG00000087018, 4631405J19Rik, Prdm11,
Ttc17, 2810002D19Rik, Ldlrad3, Ehf, Caprin1, Fbxo3, 4931422A03Rik, A930018P22Rik, Qser1, Spred1, Fam98b, Rasgrp1, Gpr176, Chst14, Nusap1, Oip5, Ltk, Tyro3, Gm14978, Dtwd1, ENSMUSG00000098024, Stard7, ENSMUSG00000103957, Ddrgk1, Itpa,
Slc23a2, Gm14051, Snrpb2, ENSMUSG00000086384, Polr3f, Dzank1, Dtd1, Cst3, H13, Nol4l, Itch, Map1lc3a, Mmp24os1, Spag4, Cpne1, Rbm12, Gm28036, Epb41l1, Manbal, Snhg17, Sack1d, Dnttip1, Wfdc3, Pltp, Slc12a5,
Cd40, Ddx27, Spata2, Cebpb, Mims2, Gcnt7, Lime1, Zbtb46, Dnajc5, Mrps28, Tnfsf10, Tnik, Pik3ca, Actl6a, D3Ertd751e, Sclt1, Gm38334, Nhlrc3, Proser1, Selenot, Slc33a1, Gm26850, Nmd3, Gpatch4, ENSMUSG00000093390,
Ash1l, Dap3, Krtcap2, Gm15417, Pygo2, Them4, ENSMUSG00000084846, Ctss, Ensa, Anp32e, ENSMUSG00000106640, ENSMUSG00000087610, Polr3gl, Pde4dip, Wars2, Bcas2, Slc16a1, Gm29560, Mov10, Ddx20, 2010016I18Rik, Kcna3, Rbm15, Csf1, Cyb561d1,
Celsr2, Cfap276, ENSMUSG00000088185, Gm43435, Extl2, Slc30a7, Slc35a3, Camk2d, Cyp2u1, ENSMUSG00000097761, Ppa2, Gm43254, Tet2, Gm42567, Pdlim5, Odf2l, 2410004B18Rik, Spata1, Gng5, Usp33, Rab2a, Rmdn1, Ccnc, Nfx1, Unc13b,
Ccdc107, Rmrp, Melk, Exosc3, Slc25a51, Smc2, Smc2os, Tmem38b, Susd1, Ptbp3, ENSMUSG00000046145, Inip, Atp6v1g1, Cdk5rap2, Zdhhc21, Snapc3, Focad, Mtap, Plpp3, Dhcr24, Cdcp2, Cpt2, Stil, Nasp, Hpdl,
Rps8, Snord55, St3gal3, Elovl1, Mfsd2a, Zmym1, Zmym6, Zfp362, Zbtb8a, Lck, Kpna6, Pef1, Nkain1, Laptm5, Ythdf2, Snora16a, ENSMUSG00000105911, Stx12, Gm13033, Tent5b, Zfp593, Rsrp1, Syf2, Nipal3, Pithd1,
Hp1bp3, Micos10, Akr7a5, Slc66a1, Crocc, Szrd1, 4930455G09Rik, Miip, Fv1, Exosc10, Tardbp, Pgd, Kif1b, Ctnnbip1, Tmem201, Tnfrsf9, Per3, ENSMUSG00000098385, Trp73, Faap20, Gnb1, Cdk11b, Gm16023, Fndc10, Abcb1b,
Gm5106, Pmpcb, Kmt2e, Klhl7, Kcnh2, Abcb8, Slc4a2, Chpf2, Dpysl5, Rbks, Babam2, Fgfr3, Poln, Haus3, Fam193a, Slc75a1, Dok7, Fbxl5, Gm43182, C030018K13Rik, Nfxl1, Nipal1, Tec, Fryl, Clock,
Gm7467, Cep135, Rest, Mob1b, Naaa, Cnot6l, Paqr3, ENSMUSG00000089809, Cops4, Spp1, Gm42793, Ficd, Acacb, Myo1h, Tchp, 2210016L21Rik, Cox6a1, ENSMUSG00000107288, Rplp0, Rab35, 1110006O24Rik, ENSMUSG00000080412, Naa25, Ift81, Rflna,
Auts2, Ap4m1, Mcm7, Ttyh3, Brat1, Usp42, Bri3, Arpc1a, Atp5mf, Gpr12, Tex26, Brca2, Stard13, Hepacam2, Bet1, Casd1, Asb4, Coxfa4, Mdfic, Tes, Gm15473, Gcc1, Irf5, Ahcyl2, Mkln1,
Mkln1os, Bpgm, Nup205, Mtpn, Ezh2, Malsu1, Nfe2l3, Jazf1, Scrn1, Nod1, Igkv14-130, Rmnd5a, Kcmf1, Pole4, Aup1, Htra2, Wbp1, Dguok, Dysf, Spr, C87436, Gm44417, Gm44198, Rab43, Rpn1,
Tpra1, Txnrd3, Lrig1, Rybp, Tatdn2, Gm26982, Sec13, Tsen2, Gm44103, Zfp637, Erc1, Necap1, Ptms, Mrpl51, Ncapd2, Parp11, ENSMUSG00000056771, Fkbp4, Gm10069, Crebl2, BC049715, Eps8, Plekha5, Pyroxd1, Leng8,
D030047H15Rik, Rdh13, Zfp444, Ube2m, Gm45508, Opa3, Mark4, Gemin7, Gm16184, Kcnn4, Rps16, ENSMUSG00000077711, Zfp36, Gm44710, Gmfg, Gm44702, Fam98c, ENSMUSG00000099098, Kcnk6, Zfp14, Nphs1, Kirrel2, Etv2, Uba2, ENSMUSG00000086184,
Pepd, Uri1, Kcnc3, ENSMUSG00000109491, Zfp473, Vrk3, Fuz, Plekha4, Fgf21, Mamstr, Sphk2, Rpl18, Kdelr1, Tmem143, Syngr4, Emp3, Gm2788, E2f8, Gm45282, Gas2, Mtmr10, Gm45212, Gm44686, Det1, ENSMUSG00000108791,
Ticrr, Kif7, Idh2, Unc45a, Cpeb1, Ramac, Tm6sf1, ENSMUSG00000097016, Hikeshi, Alg8, Tsku, Rps3, Snord15a, Lipt2, P2ry2, Stim1, Trim68, Trim3, Taf10, Rpl27a, Rras2, Cyp2r1, Gm44777, Gprc5b, Cog7,
Gm44987, Rbbp6, Tnrc6a, Sh2b1, Cln3, Fimp1, Pagr1a, Pagr1b, ENSMUSG00000108760, Trim72, ENSMUSG00000087530, Rgs10, 5830432E09Rik, Tubgcp2, Echs1, Ptdss2, Gatd1, Cd151, ENSMUSG00000109592, Krtap5-25, Krtap5-21, Pnpla6, Camsap3, Snapc2, Ctxn1,
9530052E02Rik, Rasa3, Gm16350, Gm10060, Ckap2, Letm2, ENSMUSG00000043794, Ash2l, Fnta, Brf2, Rnf122, Ubxn8, Gsr, Gtf2e2, ENSMUSG00000049476, Rbpms, Eri1, Micu3, Ufsp2, Cfap96, Cenpu, Dctd, Hmgb2, Klhl2, Tmem192,
Gm45242, Atp6v1b2, Slc18a1, Zfp866, Atp13a1, Gatad2a, Klhl26, Ccdc124, Ankle1, Slc27a1, Zfp961, Ap1m1, Slc35e1, ENSMUSG00000097000, Nr3c2, Slc10a7, Rbmxl1, Zfp827, Usp38, Ndufb7, Tecr, Zswim4, Nacc1, Lyl1, Nfix,
Syce2, Nup93, Arl2bp, Ndrg4, Nae1, Ca7, Pdp2, Gm33023, Phaf1, Hsf4, ENSMUSG00000099127, Gfod2, Tsnaxip1, Ranbp10, Cenpt, Slc12a4, Tmed6, Zfhx3, Atxn1l, Phlpp2, Gm17344, Aars1, Pdpr, Cdyl2, Gan,
Taf1c, Klhdc4, ENSMUSG00000077421, Banp, Gm27011, Zfpm1, Mvd, Rnf166, Ctu2, 2810013P06Rik, Fanca, Sipa1l2, Zfp846, Fbxl12os, Gm48069, Fbxl12, Ubl5, Olfm2, Shfl, Dock6, Epor, Zfp653, Gm49318, Elof1, Eepd1,
Snx19, ENSMUSG00000111109, Zbtb44, ENSMUSG00000111673, St3gal4, 4930581F22Rik, Cdon, Tbrg1, Sorl1, ENSMUSG00000111167, Cbl, C2cd2l, Arcn1, Cd3g, Sidt2, Rexo2, Rbm7, Ppp2r1b, Skic8, Rcn2, Fam219b, ENSMUSG00000097445, Bbs4, Uaca, Rpl4,
Zwilch, ENSMUSG00000095738, ENSMUSG00000095892, Dapk2, Herc1, Rab8b, Myo1e, 4930509E16Rik, Pigb, Pigbos1, Leo1, Lrrc1, ENSMUSG00000099094, Cox7a2, Filip1, Plscr1, Atr, 1700065D16Rik, Tfdp2, Bfsp2, Aste1, Nek11, Atp2c1, Twf2, Acy1,
Tex264, Gm37401, ENSMUSG00000025646, Ccdc51, Tma7, Plxnb1, Klhl18, Mlh1, Epm2aip1, Acvr2b, Ctnnb1, Sacm1l, 2010315B03Rik, Usp27x, Gm14379, Tbc1d25, Mid1ip1, Cask, Steep1, Tmem255a, Bcorl1, Rap2c, Pdk3, Zfx, Arhgef9,
Yipf6, Gm19200, Jpx, ENSMUSG00000099189, Uprt, Sh3bgrl, Huwe1, Sms, Eif1ax, Txlng, Ctps2, Tmsb4x, Prps2, Tcea1, Gm17100, Adhfe1, ENSMUSG00000088916, Trpa1, Tmem70, Jph1, B3gat2, Fam135a, Gm37580, ENSMUSG00000100280, ENSMUSG00000089767,
Rpl31, Cnot11, Map4k4, Ercc5, Inpp1, Fzd7, Wdr12, Pard3b, Aamp, Cnot9, Usp37, Rnf25, Stk36, Gm6189, Irs1, Mff, ENSMUSG00000097564, Gm28884, Armc9, Usp40, Ugt1a7c, Cops8, Ift54, D2hgdh, Relch,
Gm24553, Il10, Mapkapk2, Mdm4, Gm29257, Zbed6, Zc3h11a, Optc, Nav1, Gpr25, Zbtb41, Rnf2, Edem3, 1700025G04Rik, Axdnd1, Cryzl2, Rabgap1l, Slc19a2, Gm26685, Gm7626, Tada1, Mgst3, Uhmk1, 4930500M09Rik, Fcrla

Transcription factor: Tcf3 (transcription factor 3)
